Organism: Homo sapiens
Source: Probes & Drugs

Targets (6):
- CA14 (carbonic anhydrase 14): biochemical pActivity 6.07
- CA12 (carbonic anhydrase 12): biochemical pActivity 6.08
- CA2 (carbonic anhydrase 2): biochemical pActivity 6.21
- CA7 (carbonic anhydrase 7): biochemical pActivity 6.12
- CA9 (carbonic anhydrase 9): biochemical pActivity 6.11
- CA1 (carbonic anhydrase 1): biochemical pActivity 6.19

Compound: Ethyl 3,4-dihydroxybenzoate
